# lethal congenital contracture syndrome 1

Organism: Homo sapiens
Source: Rat Genome Database disease ontology annotations
Evidence codes: EXP inferred from experiment; IAGP association of genotype and phenotype

A lethal congenital contracture syndrome that has material basis in homozygous or compound heterozygous mutation in the mRNA export mediator the GLE1 gene on chromosome 9q34.

Genes annotated directly (1):
- GLE1 (GLE1 RNA export mediator): EXP from CTD PMID:18204449; IAGP from ClinVar; IAGP from OMIM; 4 more

Identifier: DOID:0060559
Synonyms: LCCS; LCCS1; lethal autosomal recessive syndrome of multiple congenital contractures; LETHAL CONGENITAL CONTRACTURAL SYNDROME FINNISH TYPE; multiple contracture syndrome, Finnish type
Parent terms: is a lethal congenital contracture syndrome
